mirror movements 1
Rattus norvegicus, Rat Genome Database disease ontology annotations

A congenital mirror movement disorder characterized by mirror movements and/or agenesis of the corpus callosum that has material basis in heterozygous mutation in the DCC gene on chromosome 18q21, with incomplete penetrance.

Identifier: DOID:0070636
Synonyms: BIMANUAL SYNERGIA; congenital mirror movements; DEVELOPMENTAL SPLIT BRAIN SYNDROME; MIRROR MOVEMENTS 1 AND/OR AGENESIS OF THE CORPUS CALLOSUM; MRMV1
Parent terms: is a autosomal dominant disease; is a congenital mirror movement disorder; is a Dyskinesias
Evidence codes: ISO sequence orthology

Genes annotated directly (2):
- Dcc (DCC netrin 1 receptor): ISO from OMIM; ISO from ClinVar PMID:20431009
- Ntn1 (netrin 1): ISO from ClinVar PMID:25741868
